Organism: Homo sapiens
Source: Enrichr library Rare Diseases AutoRIF ARCHS4 Predictions
Set type: genes associated with a disease
Resource: https://amp.pharm.mssm.edu/geneshot/

Genes (200):
FKBP15, TNIP1, SUSD6, RPS6KA1, CHST11, DOCK8, SAMHD1, PTAFR, IL6R, JAK1, PLCB2, PLEKHM1, LGALS9, MAP3K3, CTSA, MVP, NCF4, TNFRSF1B, GNS, GNAI2, CD68, CYBB, DOCK2, CEBPB, DTX3L,
TBXAS1, TMBIM1, TGOLN2, TLN1, ARHGEF11, IFI30, APOL6, CSF1R, MPP1, CAPG, ARRB2, LITAF, LILRB2, CTSD, FCGR2C, PLEKHM2, NCF2, LILRB4, OPTN, MPEG1, HLA-E, AOAH, CYTH1, CREG1, LILRA6,
BCL3, TRAPPC10, EHBP1L1, SIGLEC9, STXBP2, STAT2, SIGLEC1, HCLS1, TRIM25, ANXA11, ARHGEF2, GBA1, FCGRT, IGF2R, TPP1, WIPF1, ARHGAP31, FMNL1, NPL, SMCR8, SLC15A3, PIK3R5, OSCAR, ARHGAP27, SQOR,
NCKAP1L, SPI1, RNF19B, ITGAM, RNF149, NUCB1, SLC8B1, WBP2, ASAH1, ACSL1, ITM2B, ADGRE2, TYROBP, TNFRSF14, DDX60L, TMEM127, MOB3C, BACH1, EMILIN2, SBNO2, KLF13, PRKCD, GAK, EHD1, TLR2,
FTL, ARAP1, ELL, PICALM, TLR8, PTPRE, LRP10, C5AR1, RAPGEF1, PLXNC1, LAMP1, AQP9, APOBR, CD84, LRRC25, ATP6V0D1, CCR1, PARP14, RASSF5, TYMP, ZNFX1, SIRPA, STAT6, PPP1R18, LAPTM5,
MAPKAPK2, RIN3, OGFRL1, CMKLR1, STK40, FERMT3, C3AR1, AMPD3, TNFAIP2, TLR4, RIPK1, VASP, GM2A, EFHD2, ADCY7, MYO9B, IL17RA, MAN2B1, TEP1, CYTH4, LILRB3, N4BP1, NINJ1, MYO1F, ACP5,
PTPRJ, TGFB1, ATP6V1B2, PPM1M, ADA2, TMEM140, UNC93B1, GBP2, ITGAX, NCOA4, TPCN1, MAP2K3, STX11, HK3, PIK3AP1, SMAP2, IL13RA1, TOM1, CCR5, TCIRG1, LYN, IFNGR2, PCGF5, IL10RA, HLA-A,
HEXB, PSAP, NIBAN1, PILRA, ELF4, WDTC1, THEMIS2, AP5B1, CTSB, RNF213, HCK, ARHGAP30, SLC43A2, MBNL1, FGR, FURIN, WDR81, MGAT1, CTSZ, TBC1D2B, CTSS, CD14, GRN, PLEKHO2, CD163

Gene set: Absent corpus callosum cataract immunodeficiency
